Organism: Mus musculus
Source: miEAA, miRWalk GO mature

microRNAs (15):
mmu-miR-136-5p, mmu-miR-15b-5p, mmu-miR-301b-3p, mmu-miR-16-5p, mmu-miR-30e-5p, mmu-miR-7b-5p, mmu-miR-223-3p, mmu-miR-322-5p, mmu-miR-190a-5p, mmu-miR-340-5p, mmu-let-7b-5p, mmu-miR-15a-5p, mmu-miR-297a-5p, mmu-miR-181a-5p, mmu-miR-195a-5p

microRNA set: GO0051297 centrosome organization
